Organism: Homo sapiens
Source: MSigDB 2026.2.Hs, Human Phenotype Ontology

Members (6):
- LBR (lamin B receptor)
- RRAGD (Ras related GTP binding D)
- ENPP1 (ectonucleotide pyrophosphatase/phosphodiesterase 1)
- ABCC6 (ATP binding cassette subfamily C member 6)
- LYN (LYN proto-oncogene, Src family tyrosine kinase)
- CPT2 (carnitine palmitoyltransferase 2)

Gene list: HP_HEPATIC_CALCIFICATION
Hepatic calcification. The presence of abnormal calcium deposition in the liver. [https://orcid.org/0000-0002-0736-9199]
Exact source: HP:0006559
